Organism: Drosophila melanogaster
Source: FlyEnrichr library GO Biological Process GeneRIF Predicted zscore
Set type: genes predicted for the term from their co-expression with genes already linked to it

Genes (87):
mth TBPH sd noc 18w Antp Traf4 fj trn mew beta-Spec Nrx-IV Psi LanB2 gbb PlexB pon kug Wnt5 Inx2 unc-5 tara jing bowl knk
mbc fz2 mys kuz wg emc EcR klar Dg ci en ed robo1 robo2 ec Ptp10D alpha-Spec hth Kdm2 ttk vari zip hid N Magi
sinu sas Ser mirr kkv Nrg ab drl wnd shg grh how Gli Lrt ft B-H1 fra zfh2 Toll-7 dally CrebA rols pk Tollo ogre
hbs Cirl ptc nkd uif Cip4 Snoo sano grn Src42A rst Ten-m

Gene list: embryonic heart tube development (GO:0035050)
